# positive regulation of antimicrobial peptide production

Organism: Macaca mulatta
Source: Gene Ontology annotations
Aspect: biological process
Evidence codes: IEA electronic annotation

Any process that activates or increases the frequency, rate, or extent of antimicrobial peptide production.

Genes annotated directly (2):
- IL17F (interleukin 17F): involved in, IEA
- IL17A (interleukin 17A): involved in, IEA

Further genes annotated to more specific terms (2):
PGC, KLK3

Identifier: GO:0002225
Synonyms: antimicrobial peptide induction; up regulation of antimicrobial peptide production; up-regulation of antimicrobial peptide production; upregulation of antimicrobial peptide production
Parent terms: is a positive regulation of production of molecular mediator of immune response; is a positive regulation of antimicrobial humoral response; is a regulation of antimicrobial peptide production
Regulates: positively regulates antimicrobial peptide production
Child terms with annotated genes: positive regulation of antibacterial peptide production (2)
